Set: asymmetric neuroblast division (GO:0055059)
Species: Caenorhabditis elegans
Database: WormEnrichr library GO Biological Process AutoRIF Predicted zscore
Set type: genes predicted for the term from their co-expression with genes already linked to it

Genes (200):
afd-1 agr-1 ajm-1 alg-1 arrd-4 asd-2 atf-2 atf-6 B0250.12 baz-2 bed-2 bet-2 C05A9.2 C05D9.7 C05E11.3 C06B8.7 C08F1.11 C16H3.3 C17H11.6 C40A11.6 C44H9.7 cam-1 cbp-1 cdc-25.2 cdh-9
ced-11 ceh-20 ceh-27 ceh-30 ceh-34 ceh-58 ceh-6 cest-17 cey-1 cfz-2 chd-3 chd-7 chts-1 cnt-2 coh-1 col-121 cpg-24 crb-1 cst-1 cutl-29 cwn-2 daf-19 ddr-2 dep-1 dex-1
dgn-1 din-1 dip-2 dlg-1 dpy-21 dpy-22 dpy-27 dsh-1 dyf-7 ebax-1 EEED8.15 efn-2 efn-4 egl-30 egl-46 epc-1 eya-1 F13C5.2 F13E9.11 F14B4.1 F20C5.6 F33E2.5 F35D2.3 F46H5.4 F47G4.4
F52G3.1 F53B3.5 F57A8.1 F57G12.1 F58H1.5 F59B2.8 F59C12.3 faxc-1 fbxc-40 fbxc-51 flcn-1 gei-4 gldi-4 gogo-1 grdn-1 hbl-1 hil-3 his-24 hlb-1 hmg-1.2 hmg-11 hmp-1 hpk-1 hst-3.2 ifa-3
igcm-3 igcm-4 ina-1 inso-1 inx-3 irx-1 jmjd-3.1 K01A2.3 K04B12.2 K09F5.6 kal-1 ldb-1 let-19 let-526 lgl-1 lin-17 lin-66 lrch-1 lron-11 M03D4.4 mab-20 madd-2 mec-8 mig-10 mig-13
mig-15 mig-2 miz-1 mls-2 mnp-1 mps-2 myrf-2 nab-1 ncam-1 ncx-3 nhr-25 nlr-1 nra-3 nsy-1 nsy-4 osg-1 pat-9 pha-4 plx-2 ptp-3 ptr-25 ptrn-1 pxd-1 R02D5.1 R03H10.2
rabr-1 rga-2 rho-1 rig-1 rsf-1 sax-3 scd-1 scpl-3 sdn-1 set-19 sfrp-1 skr-21 somi-1 sox-2 spc-1 spig-12 sto-1 sup-12 sup-26 sup-37 syd-2 syd-9 syg-2 T09B4.5 T24B8.3
T26C12.3 tbx-2 tlp-1 toca-1 tsp-17 ttx-1 ttyh-1 twf-2 unc-130 unc-5 unc-6 unc-70 unc-84 vab-23 vab-3 W03G11.4 W04A8.4 Y49A10A.2 Y64G10A.7 zag-1 zfp-1 zig-10 ZK287.1 ZK512.1 ztf-6
